Organism: Homo sapiens
Source: Probes & Drugs

Targets (4):
- CHRNA3 (cholinergic receptor nicotinic alpha 3 subunit): cellular pActivity 5.59
- CHRNA4 (cholinergic receptor nicotinic alpha 4 subunit): cellular pActivity 7.02
- CHRNB2 (cholinergic receptor nicotinic beta 2 subunit): cellular pActivity 7.02
- CHRNB4 (cholinergic receptor nicotinic beta 4 subunit): cellular pActivity 5.59

Compound: PD092018
